Set: LYPD6
Species: Homo sapiens
Database: Enrichr library BioPlex 2017
Set type: proteins that physically interact with the named protein or belong to its complex
Resource: http://bioplex.hms.harvard.edu/

Genes (19):
CELSR2, CKAP4, DNM1, DNM2, DNM3, FZD2, LMBR1, LPGAT1, METTL9, MINPP1, PLXNB2, SIDT2, SLC12A4, SLC47A1, SOAT1, TMEM214, TMEM245, TMEM68, TMX1
